# mannosyl-glycoprotein endo-beta-N-acetylglucosaminidase activity

Organism: Macaca mulatta
Source: Gene Ontology annotations
Aspect: molecular function
Evidence codes: IBA biological aspect of ancestor; IEA electronic annotation

Catalysis of the endohydrolysis of the N,N'-diacetylchitobiosyl unit in high-mannose glycopeptides and glycoproteins containing the -[Man(GlcNAc)2]Asn-structure. One N-acetyl-D-glucosamine residue remains attached to the protein; the rest of the oligosaccharide is released intact.

Genes annotated directly (1):
- ENGASE (endo-beta-N-acetylglucosaminidase): enables, IBA; IEA

Identifier: GO:0033925
Parent terms: is a hydrolase activity, hydrolyzing O-glycosyl compounds
